Organism: Homo sapiens
Source: Enrichr library Rummagene signatures
Set type: gene sets mined from supplementary tables of open-access papers
Resource: https://rummagene.com/

Labelled up (48):
- IER5 (immediate early response 5)
- MAPK3 (mitogen-activated protein kinase 3)
- IL12RB1 (interleukin 12 receptor subunit beta 1)
- MSMO1 (methylsterol monooxygenase 1)
- LTB (lymphotoxin beta)
- TMCC3 (transmembrane and coiled-coil domain family 3)
- RHOG (ras homolog family member G)
- SEC24D (SEC24 homolog D, COPII component)
- CLIC3 (CLIC family member 3)
- SLC35A3 (solute carrier family 35 member A3)
- CXCL5 (C-X-C motif chemokine ligand 5)
- TVP23C (trans-golgi network vesicle protein 23 homolog C)
- HBEGF (heparin binding EGF like growth factor)
- CXCL6 (C-X-C motif chemokine ligand 6)
- NFKBIZ (NFKB inhibitor zeta)
- GFPT1 (glutamine--fructose-6-phosphate transaminase 1)
- CPEB3 (cytoplasmic polyadenylation element binding protein 3)
- WBP2 (WW domain binding protein 2)
- TGIF2 (TGFB induced factor homeobox 2)
- CDKN1C (cyclin dependent kinase inhibitor 1C)
- SIPA1 (signal-induced proliferation-associated 1)
- WNT7B (Wnt family member 7B)
- SARAF (store-operated calcium entry associated regulatory factor)
- PCK1 (phosphoenolpyruvate carboxykinase 1)
- YPEL3 (yippee like 3)
- CLDN4 (claudin 4)
- MICB (MHC class I polypeptide-related sequence B)
- FAM43A (family with sequence similarity 43 member A)
- PRKAR1A (protein kinase cAMP-dependent type I regulatory subunit alpha)
- FAM107B (family with sequence similarity 107 member B)
- BDKRB2 (bradykinin receptor B2)
- BCL10 (BCL10 immune signaling adaptor)
- TRAFD1 (TRAF-type zinc finger domain containing 1)
- NFKB2 (nuclear factor kappa B subunit 2)
- ANKRD22 (ankyrin repeat domain 22)
- BTG2 (BTG anti-proliferation factor 2)
- TVP23C-CDRT4 (TVP23C-CDRT4 readthrough)
- TVP23B (trans-golgi network vesicle protein 23 homolog B)
- PHPT1 (phosphohistidine phosphatase 1)
- ARFGAP3 (ARF GTPase activating protein 3)
- PRSS22 (serine protease 22)
- DPM3 (dolichyl-phosphate mannosyltransferase subunit 3, regulatory)
- CARD19 (caspase recruitment domain family member 19)
- STARD4 (StAR related lipid transfer domain containing 4)
- MICA (MHC class I polypeptide-related sequence A)
- PRRC1 (proline rich coiled-coil 1)
- BSG (basigin (Ok blood group))
- CCNC (cyclin C)

Gene set: PMC7553275-ppat.1008851.s008.xlsx-UP aafA Genes overlap-Common To Jejunum Ileum And Colon
Study: PMC7553275
